Disease: withdrawal disorder
Species: Rattus norvegicus
Database: Rat Genome Database disease ontology annotations
Description: A substance-related disorder that occurs upon the abrupt discontinuation/separation or a decrease in dosage of the intake of medications, recreational drugs, and alcohol.
Identifier: DOID:0060001
Synonyms: Drug Withdrawal Symptom; drug withdrawal symptoms; Substance Withdrawal Syndrome; Substance Withdrawal Syndromes; Withdrawal Symptom; withdrawal symptoms
Parent terms: is a substance-related disorder
Child terms with annotated genes: alcohol withdrawal syndrome (47); opiate withdrawal syndrome (32); nicotine withdrawal syndrome (2); neonatal abstinence syndrome (6)
Evidence codes: IDA direct assay; IEP expression pattern; IMP mutant phenotype; ISO sequence orthology

Genes annotated directly (84):
- Nos2 (nitric oxide synthase 2): ISO from CTD PMID:19751225
- Adcy8 (adenylate cyclase 8): ISO from CTD PMID:16914643
- Fosb (FosB proto-oncogene, AP-1 transcription factor subunit): IEP PMID:20438612
- Chrnb2 (cholinergic receptor nicotinic beta 2 subunit): ISO from CTD PMID:18184829
- Arl6ip5 (ARF like GTPase 6 interacting protein 5): ISO from CTD PMID:21600884
- Chrna7 (cholinergic receptor nicotinic alpha 7 subunit): ISO from CTD PMID:18184829
- Drd2 (dopamine receptor D2): ISO from CTD PMID:17189962
- Runx2 (RUNX family transcription factor 2): ISO from CTD PMID:30158054
- Nptx2 (neuronal pentraxin 2): ISO from CTD PMID:19084905
- Oprk1 (opioid receptor, kappa 1): IEP PMID:30075159; ISO from CTD PMID:20232057 | treatment, IMP PMID:22515275
- Hcrtr1 (hypocretin receptor 1): ISO from CTD PMID:20667500
- Per1 (period circadian regulator 1): ISO from CTD PMID:20738730
- Avp (arginine vasopressin): IEP PMID:21677651; ISO from CTD PMID:4040330
- Oprl1 (opioid related nociceptin receptor 1): ISO from CTD PMID:11027224
- Chrna6 (cholinergic receptor nicotinic alpha 6 subunit): ISO from CTD PMID:19644040
- Grin2b (glutamate ionotropic receptor NMDA type subunit 2B): severity, IEP PMID:23113297
- Pomc (proopiomelanocortin): ISO from CTD PMID:15689546
- Mapk1 (mitogen activated protein kinase 1): IDA PMID:23035088; IDA PMID:25711798; ISO from CTD PMID:17549049 | treatment, ISO PMID:18772347
- Camk4 (calcium/calmodulin-dependent protein kinase IV): IEP PMID:11181917
- Bdnf (brain-derived neurotrophic factor): IEP PMID:25392083; ISO from CTD PMID:12574402 | treatment, ISO PMID:24682499
- Oprm1 (opioid receptor, mu 1): severity, ISO PMID:26692286
- Oprd1 (opioid receptor, delta 1): ISO from CTD PMID:2415332
- Ppp1r1b (protein phosphatase 1, regulatory (inhibitor) subunit 1B): treatment, IDA PMID:25604667
- Htr1a (5-hydroxytryptamine receptor 1A): ISO PMID:19060480
- Gria1 (glutamate ionotropic receptor AMPA type subunit 1): IEP PMID:18924138; IEP PMID:19084907; ISO from CTD PMID:11404432 | ameliorates, IMP PMID:12511956
- Th (tyrosine hydroxylase): IEP PMID:20973778
- Rhoa (ras homolog family member A): ISO from CTD PMID:30158054
- Cckbr (cholecystokinin B receptor): ISO from CTD PMID:11880531
- Htr2c (5-hydroxytryptamine receptor 2C): IEP PMID:26031442; ISO from CTD PMID:17105947
- Fos (Fos proto-oncogene, AP-1 transcription factor subunit): ISO from CTD PMID:15196791
- Slc6a4 (solute carrier family 6 member 4): ISO from CTD PMID:17000009
- Gucy1b1 (guanylate cyclase 1 soluble subunit beta 1): severity, IEP PMID:23113297
- Gnao1 (G protein subunit alpha o1): ISO from CTD PMID:12199159
- Grin2a (glutamate ionotropic receptor NMDA type subunit 2A): ISO from CTD PMID:12878694 | severity, IEP PMID:23113297
- Cnr1 (cannabinoid receptor 1): ISO from CTD PMID:18705688
- Ren (renin): ISO from CTD PMID:28415
- Chrna5 (cholinergic receptor nicotinic alpha 5 subunit): ISO from CTD PMID:18184829
- Smad1 (SMAD family member 1): ISO from CTD PMID:30158054
- Gucy1a1 (guanylate cyclase 1 soluble subunit alpha 1): severity, IEP PMID:23113297
- Mapk3 (mitogen activated protein kinase 3): IDA PMID:23035088; IDA PMID:25711798; ISO from CTD PMID:17549049 | treatment, ISO PMID:18772347
- Nr3c1 (nuclear receptor subfamily 3, group C, member 1): ISO PMID:27397864
- Tacr1 (tachykinin receptor 1): ISO from CTD PMID:7692360
- Adora2a (adenosine A2a receptor): ISO from CTD PMID:14756803
- Htr2a (5-hydroxytryptamine receptor 2A): IEP PMID:18801381; IEP PMID:26031442; ISO PMID:19060480 | treatment, IMP PMID:12398913; ISO PMID:28082900
- Slc6a1 (solute carrier family 6 member 1): IEP PMID:15976529; ISO from CTD PMID:14598306
- Comt (catechol-O-methyltransferase): susceptibility, ISO PMID:11900601
- Ntrk2 (neurotrophic receptor tyrosine kinase 2): ISO PMID:29139560
- Smurf1 (SMAD specific E3 ubiquitin protein ligase 1): ISO from CTD PMID:30158054
- Drd1 (dopamine receptor D1): IEP PMID:20435100
- Per2 (period circadian regulator 2): ISO from CTD PMID:20434889
- Adcy1 (adenylate cyclase 1): ISO from CTD PMID:16914643
- Prkg2 (protein kinase cGMP-dependent 2): severity, IEP PMID:23113297
- Gnas (GNAS complex locus): ISO from CTD PMID:12199159
- Per3 (period circadian regulator 3): ISO from CTD PMID:20738730
- Arc (activity-regulated cytoskeleton-associated protein): IEP PMID:19262551; ISO PMID:27730515
- Smad5 (SMAD family member 5): ISO from CTD PMID:30158054
- Pnoc (prepronociceptin): ISO from CTD PMID:10680585
- Adora1 (adenosine A1 receptor): ISO from CTD PMID:16226742
- Faah (fatty acid amide hydrolase): ISO from CTD PMID:18705688
- Cacna1i (calcium voltage-gated channel subunit alpha1 I): treatment, ISO PMID:25871318
- Ago2 (argonaute RISC catalytic component 2): IEP PMID:23927484
- Gad1 (glutamate decarboxylase 1): severity, ISO PMID:19111404 | sexual dimorphism, IEP PMID:15976529
- Ptger3 (prostaglandin E receptor 3): treatment, IMP PMID:10708732
- Gnai1 (G protein subunit alpha i1): ISO from CTD PMID:12199159
- Ngf (nerve growth factor): IEP PMID:16252071; ISO PMID:18639986; ISO PMID:21392176
- Hsp90aa1 (heat shock protein 90 alpha family class A member 1): IEP PMID:22860061
- Npy2r (neuropeptide Y receptor Y2): ISO from CTD PMID:18828811
- Hcrt (hypocretin neuropeptide precursor): ISO from CTD PMID:20738730 | severity, ISO PMID:21621370
- Hrh2 (histamine receptor H 2): ISO from CTD PMID:8870037
- Chrm5 (cholinergic receptor, muscarinic 5): ISO from CTD PMID:12154229
- Crp (C-reactive protein): ISO from CTD PMID:12858318
- Creb1 (cAMP responsive element binding protein 1): IDA PMID:11181917; IDA PMID:11331423; IDA PMID:23035088; 6 more | sexual dimorphism, IDA PMID:31042569 | treatment, ISO PMID:18772347; ISO PMID:24682499; ISO PMID:29713956
- Kdm4c (lysine demethylase 4C): susceptibility, ISO PMID:22072270
- Gad2 (glutamate decarboxylase 2): IEP PMID:15976529
- Hrh1 (histamine receptor H 1): ISO from CTD PMID:8870037
- Gria2 (glutamate ionotropic receptor AMPA type subunit 2): ISO from CTD PMID:12511956
- Crh (corticotropin releasing hormone): IEP PMID:12782395; ISO from CTD PMID:12968131
- Chrnb4 (cholinergic receptor nicotinic beta 4 subunit): ISO from CTD PMID:15537871
- Mmp9 (matrix metallopeptidase 9): ISO from CTD PMID:20519536
- Prl (prolactin): ISO from CTD PMID:9037573 | treatment, ISO PMID:6932063
- Pdyn (prodynorphin): IEP PMID:30818133; IEP PMID:9045086
- Npy (neuropeptide Y): ISO from CTD PMID:16952158
- Fmr1 (fragile X messenger ribonucleoprotein 1): IEP PMID:24810662
- Grin3a (glutamate ionotropic receptor NMDA type subunit 3A): treatment, IMP PMID:34413203

Further genes annotated to more specific terms (43):
Bad, Bmal1, Cacna1d, Calm1, Calm2, Calm3, Cartpt, Cck, Clock, Crhbp, Cry1, Cry2, Cyp2b3, Cyp2c6, Dbi, Drd4, Egr1, Fkbp5, Fyn, Gabra1, Gabrg2, Gal, Galr1, Gdnf, Gfra1,
Grin1, Grin2c, Grin2d, Il6, Npy1r, Npy5r, Nr3c2, Ptgs2, Slc1a2, Slc29a1, Slc6a3, Src, Tat, Tdo2, Tlr2, Tnf, Tph2, Trpv1
